Organism: Homo sapiens
Source: DSigDB
Evidence: text mining of abstracts

Genes named with it (4):
- KCNJ8 (potassium inwardly rectifying channel subfamily J member 8): PMID 22410194, 22144717, 21984445, 19746425, 21683406, 25020811
- ABCA1 (ATP binding cassette subfamily A member 1): PMID 20964536, 21182829, 23577046, 23577046, 23577046
- KCNJ11 (potassium inwardly rectifying channel subfamily J member 11): PMID 21651914, 21984445, 21689107, 25020811, 24285110, 21907492
- ATP8A2 (ATPase phospholipid transporting 8A2): PMID 21984445, 24513135, 21182829, 25020811, 24604784, 22614221

Compound: Cromakalim
